Populus x jackii: curated Gene Ontology annotations
Source: UniProt-GOA
Evidence codes: ISS sequence or structural similarity

cytoplasm (cellular component, GO:0005737)
- P85801 (Thioredoxin H-type): located in, ISS

thioredoxin-dependent peroxiredoxin activity (molecular function, GO:0140824)
- PRXQ (Peroxiredoxin Q, chloroplastic): enables, ISS
